Organism: Homo sapiens
Source: singleCellBase
Tissue: Breast

Markers, PMID 32790115 (7):
- MCAM (melanoma cell adhesion molecule)
- TAGLN (transgelin)
- MYH11 (myosin heavy chain 11)
- MYLK (myosin light chain kinase)
- ACTA2 (actin alpha 2, smooth muscle)
- RGS5 (regulator of G protein signaling 5)
- CAV1 (caveolin 1)

Cell type: Muscle cells, Breast
Subtypes: Smooth muscle cells
Papers: Stromal cell diversity associated with immune evasion in Human triple-negative breast cancer
